# GO0003993 acid phosphatase activity

Organism: Mus musculus
Source: miEAA, miRWalk GO mature

microRNAs (5):
mmu-miR-124-3p, mmu-miR-136-5p, mmu-miR-181a-5p, mmu-miR-30e-5p, mmu-miR-425-5p
